# FBXO33

Organism: Homo sapiens
Source: miEAA, NPInter mature

microRNAs (125):
hsa-miR-16-1-3p, hsa-miR-1-3p, hsa-miR-92a-1-5p, hsa-miR-32-3p, hsa-miR-29b-2-5p, hsa-miR-764, hsa-miR-96-3p, hsa-miR-374a-3p, hsa-miR-25-3p, hsa-miR-1229-3p, hsa-miR-548n, hsa-miR-569, hsa-miR-505-3p, hsa-miR-4307, hsa-miR-363-3p, hsa-miR-367-3p, hsa-miR-579-3p, hsa-miR-381-3p, hsa-miR-302c-3p, hsa-miR-195-3p, hsa-miR-376a-3p, hsa-miR-29b-1-5p, hsa-miR-23b-3p, hsa-miR-548a-3p, hsa-miR-335-3p,
hsa-miR-4262, hsa-miR-187-3p, hsa-miR-3133, hsa-miR-137-3p, hsa-miR-1245a, hsa-miR-23a-3p, hsa-miR-548f-3p, hsa-miR-2278, hsa-miR-6838-5p, hsa-miR-497-3p, hsa-miR-1206, hsa-miR-181d-5p, hsa-miR-129-2-3p, hsa-miR-22-3p, hsa-miR-4276, hsa-miR-197-3p, hsa-miR-582-3p, hsa-miR-30a-3p, hsa-miR-3166, hsa-miR-30e-3p, hsa-miR-330-3p, hsa-miR-23c, hsa-miR-612, hsa-miR-601, hsa-miR-503-5p,
hsa-miR-548e-3p, hsa-miR-126-3p, hsa-miR-186-3p, hsa-miR-376b-3p, hsa-miR-664a-3p, hsa-miR-646, hsa-miR-3145-3p, hsa-miR-15b-3p, hsa-miR-4318, hsa-miR-18a-3p, hsa-miR-2116-3p, hsa-miR-105-3p, hsa-miR-1299, hsa-miR-520f-3p, hsa-miR-485-3p, hsa-miR-302d-3p, hsa-miR-15a-3p, hsa-miR-205-3p, hsa-miR-600, hsa-miR-18b-3p, hsa-miR-553, hsa-miR-1205, hsa-miR-1284, hsa-miR-30d-3p, hsa-miR-125a-3p,
hsa-miR-577, hsa-miR-188-3p, hsa-miR-181b-5p, hsa-miR-130a-3p, hsa-miR-3123, hsa-miR-548c-3p, hsa-miR-1207-3p, hsa-miR-33a-3p, hsa-miR-524-3p, hsa-miR-501-3p, hsa-miR-616-3p, hsa-miR-27a-3p, hsa-miR-490-3p, hsa-miR-3155a, hsa-miR-409-3p, hsa-miR-3143, hsa-miR-216a-3p, hsa-miR-593-3p, hsa-miR-155-3p, hsa-miR-128-3p, hsa-miR-596, hsa-miR-4264, hsa-miR-624-3p, hsa-miR-665, hsa-miR-500a-3p,
hsa-miR-140-3p, hsa-miR-493-3p, hsa-miR-3182, hsa-miR-300, hsa-miR-3163, hsa-miR-424-3p, hsa-miR-92b-3p, hsa-miR-206, hsa-miR-520d-3p, hsa-miR-3190-5p, hsa-miR-181c-3p, hsa-miR-4328, hsa-miR-552-3p, hsa-miR-543, hsa-miR-130b-3p, hsa-miR-502-3p, hsa-miR-320e, hsa-miR-106a-3p, hsa-miR-27b-3p, hsa-miR-613, hsa-miR-181a-3p, hsa-miR-3681-3p, hsa-miR-151a-3p, hsa-miR-302b-3p, hsa-miR-1285-3p
